# nephroma

Organism: Xenopus tropicalis
Source: Alliance of Genome Resources disease annotations
Evidence codes: IEA electronic annotation

A kidney benign neoplasm that is located in the kidney cortex.

Associated genes (1):
- dicer1 (dicer 1, ribonuclease III): implicated via orthology, IEA based on DICER1 (Hsa)

Identifier: DOID:0080615
Synonyms: benign nephroma
Parent terms: is a kidney cortex disease; is a kidney benign neoplasm
